citalopram
Homo sapiens, Harmonizome dataset GeneRIF Biological Term Annotations

A racemate comprising equimolar amounts of (R)-citalopram and its enantiomer, escitalopram. It is used as an antidepressant, although only escitalopram is active. (Chemical Entities of Biological Interest Ontology, CHEBI_3723)

Set type: biological term
Association: gene-biological term associations from literature-supported statements describing functions of genes
Measurement: association by literature curation

Genes (15):
CYP2D6, CNR2, COMT, CYP2C19, PDE1A, CRHBP, ABCC1, FKBP5, ABCB1, HTR1A, BDNF, PDE11A, CNR1, FAAH, SLC6A4
